PMC5963164 F8
Homo sapiens, Enrichr library PFOCR Pathways 2023

Study: PMC5963164
Set type: genes read from a pathway figure of a published paper
Resource: https://pfocr.wikipathways.org/

Genes (15):
ARAF ATF1 ATF1-PS BAD BRAF CRK DOCK1 ELK1 FYN GRB2 MOS PXN SRC SRF VRK2
